Organism: Homo sapiens
Source: TransmiR v3, literature

Activated microRNAs (1):
- hsa-mir-200c: MCF-7, ChIP, Luciferase reporter assay; PMID 28789418

Transcription factor: SMYD3 (SET and MYND domain containing 3)
